Organism: Caenorhabditis elegans
Source: WormEnrichr library GO Biological Process AutoRIF
Set type: genes linked to the term through PubMed papers that mention both

Genes (61):
- gpa-11 (Guanine nucleotide-binding protein alpha-11 subunit)
- mtm-1 (Phosphatidylinositol-3,5-bisphosphate 3-phosphatase mtm-1)
- unc-38 (Acetylcholine receptor subunit alpha-type unc-38)
- egl-30 (Guanine nucleotide-binding protein subunit alpha)
- bec-1 (Beclin homolog)
- ced-6 (Cell death protein 6)
- let-268 (Procollagen-lysine,2-oxoglutarate 5-dioxygenase)
- tbc-10 (Rab-GAP TBC domain-containing protein)
- ced-5 (Dedicator of cytokinesis protein 1)
- jph-1 (Junctophilin-1)
- lst-4 (PX domain-containing protein;Sorting nexin lst-4)
- rab-35 (Ras-related protein Rab-35)
- arl-8 (ADP-ribosylation factor-like protein 8B)
- ced-7 (ABC transporter ced-7;ABC transporter domain-containing protein)
- apr-1 (Adenomatous polyposis coli protein;Adenomatous polyposis coli protein-related protein 1)
- lgg-1 (Protein lgg-1)
- pgrn-1 (Granulins domain-containing protein)
- mom-5 (Protein mom-5)
- lbp-8 (Fatty acid-binding protein homolog 8)
- sem-5 (Sex muscle abnormal protein 5)
- ced-3 (Cell death protein 3 subunit p17)
- lgg-2 (Protein lgg;Protein lgg-2)
- let-99 (Protein let-99)
- unc-108 (Ras-related protein Rab-2)
- slcr-46.3 (Proton-coupled folate transporter)
- ced-12 (Cell death abnormality protein 12)
- flcn-1 (Folliculin;Folliculin DENN domain-containing protein;UDENN FLCN/SMCR8-type domain-containing protein)
- tat-1 (Phospholipid-transporting ATPase tat-1)
- ced-9 (Apoptosis regulator ced-9)
- stim-1 (Stromal interaction molecule 1)
- lit-1 (Serine/threonine kinase NLK)
- piki-1 (Phosphatidylinositol 3-kinase piki-1)
- rab-7 (Ras-related protein Rab-7a)
- cpl-1 (Cathepsin L-like)
- dyn-1 (Dynamin)
- nrf-5 (Nose resistant to fluoxetine protein 5)
- ina-1 (Integrin alpha ina-1)
- unc-73 (CRAL-TRIO domain-containing protein;DH domain-containing protein;Rho guanine nucleotide exchange factor 26;Triple functional domain protein)
- vps-34 (Phosphatidylinositol 3-kinase catalytic subunit type 3)
- arf-6 (ADP-ribosylation factor 6)
- ced-4 (Cell death protein 4)
- vps-41 (Vacuolar protein sorting-associated protein 41 homolog)
- srgp-1 (Rho-GAP domain-containing protein)
- psr-1 (Bifunctional arginine demethylase and lysyl-hydroxylase psr-1;JmjC domain-containing protein)
- pdr-1 (E3 ubiquitin-protein ligase parkin;RBR-type E3 ubiquitin transferase;Ubiquitin-like domain-containing protein)
- uig-1 (PH domain-containing protein;Protein vav)
- rab-14 (Ras-related protein Rab-14)
- ced-2 (Cell death abnormality protein 2;SH3 domain-containing protein)
- ced-10 (Ras-related protein ced-10)
- vha-12 (V-type proton ATPase subunit B 1)
- egl-1 (Programmed cell death activator egl-1)
- spe-5 (V-type proton ATPase subunit B 2)
- gsk-3 (Glycogen synthase kinase-3)
- epg-5 (Ectopic P granules protein 5)
- atg-18 (Autophagy-related protein 18)
- rme-4 (UDENN domain-containing protein)
- pop-1 (Protein pop-1)
- ced-1 (Cell death abnormality protein 1)
- ttr-52 (Transthyretin-like protein 52)
- snx-6 (PX domain-containing protein;Sorting nexin/Vps5-like C-terminal domain-containing protein)
- rab-5 (small monomeric GTPase)

Set: apoptotic cell clearance (GO:0043277)
